N-Tosyl benzimidazole
Homo sapiens, Probes & Drugs

Targets (4):
- HTT (huntingtin): biochemical pActivity 5.5
- ALDH3A1 (aldehyde dehydrogenase 3 family member A1): biochemical pActivity 4.3
- POLB (DNA polymerase beta): biochemical pActivity 6.0
- NOD1 (nucleotide binding oligomerization domain containing 1): biochemical pActivity 5.11; cellular pActivity 5.2
